# Kinome_1109

Organism: Homo sapiens
Source: DSigDB
Evidence: kinase inhibitor profiling, Roche panel

Targets (6):
- CDC7 (cell division cycle 7): Ki 0.794328 nM
- CDK2 (cyclin dependent kinase 2): Ki 12.5893 nM
- CDK5 (cyclin dependent kinase 5): Ki 6.30957 nM
- DYRK1A (dual specificity tyrosine phosphorylation regulated kinase 1A): Ki 12.5893 nM
- PRKX (protein kinase cAMP-dependent X-linked catalytic subunit): Ki 12.5893 nM
- STK17A (serine/threonine kinase 17a): Ki 12.5893 nM
